# lateral cell cortex

Organism: Drosophila melanogaster
Source: Gene Ontology annotations
Aspect: cellular component
Evidence codes: IDA direct assay

The region directly beneath the plasma membrane of the lateral portion of the cell.

Genes annotated directly (5):
- Patronin (patronin): located in, IDA PMID:27404359
- Crag (Calmodulin-binding protein related to a Rab3 GDP/GTP exchange protein): located in, IDA PMID:18331716; IDA PMID:28228250
- shot (short stop): located in, IDA PMID:27404359
- Strn-Mlck (Stretchin-Mlck): located in, IDA PMID:30032991
- yki (yorkie): located in, IDA PMID:30032991

Identifier: GO:0097575
Parent terms: is a cell cortex region; part of lateral part of cell
